# L-cysteine degradation I

Organism: Homo sapiens
Source: HumanCyc, ConsensusPathDB

Genes (2):
- CDO1 (cysteine dioxygenase type 1)
- GOT1 (glutamic-oxaloacetic transaminase 1)
